Gene list: Hypomagnesemia
Species: Homo sapiens
Database: Harmonizome dataset DisGeNET Gene-Phenotype Associations
Description: An abnormally decreased magnesium concentration in the blood. (Human Phenotype Ontology, HP_0002917)
Link: https://www.disgenet.org/browser/0/1/0/C1835171
Set type: phenotype
Association: gene-phenotype associations curated from genetic association studies
Measurement: genetic association by data aggregation from genome-wide association and other genetic association studies

Genes (57):
- CNNM2 (cyclin and CBS domain divalent metal cation transport mediator 2)
- ADRA1A (adrenoceptor alpha 1A)
- CCNL2 (cyclin L2)
- CLDN19 (claudin 19)
- CXCR6 (C-X-C motif chemokine receptor 6)
- TRPM7 (transient receptor potential cation channel subfamily M member 7)
- SLC34A3 (solute carrier family 34 member 3)
- CNNM4 (cyclin and CBS domain divalent metal cation transport mediator 4)
- GCM2 (GCM transcription factor 2)
- HNF1B (HNF1 homeobox B)
- GNA11 (G protein subunit alpha 11)
- TBCE (tubulin folding cofactor E)
- ACKR3 (atypical chemokine receptor 3)
- CLCN5 (Cl-/H+ antiporter 5)
- LPAR2 (lysophosphatidic acid receptor 2)
- PCBD1 (pterin-4 alpha-carbinolamine dehydratase 1)
- SLC12A1 (solute carrier family 12 member 1)
- KCNJ10 (potassium inwardly rectifying channel subfamily J member 10)
- CACNA1S (calcium voltage-gated channel subunit alpha1 S)
- TRPM6 (transient receptor potential cation channel subfamily M member 6)
- EDNRA (endothelin receptor type A)
- CLCNKB (chloride voltage-gated channel Kb)
- GATA3 (GATA binding protein 3)
- TBPL1 (TATA-box binding protein like 1)
- CLDN10 (claudin 10)
- BRS3 (bombesin receptor subtype 3)
- ABO (ABO, alpha 1-3-N-acetylgalactosaminyltransferase and alpha 1-3-galactosyltransferase)
- GRIN1 (glutamate ionotropic receptor NMDA type subunit 1)
- PTH (parathyroid hormone)
- KRAS (KRas proto-oncogene, GTPase)
- GPR42 (G protein-coupled receptor 42)
- ALB (albumin)
- CRP (C-reactive protein)
- FXYD2 (FXYD domain containing ion transport regulator 2)
- CLDN16 (claudin 16)
- GABRA3 (gamma-aminobutyric acid type A receptor subunit alpha3)
- FOXP3 (forkhead box P3)
- KCNJ18 (potassium inwardly rectifying channel subfamily J member 18)
- SLC12A3 (solute carrier family 12 member 3)
- CCNQ (cyclin Q)
- ATP4A (ATPase H+/K+ transporting subunit alpha)
- ADRA2B (adrenoceptor alpha 2B)
- NUCB2 (nucleobindin 2)
- SLC34A1 (solute carrier family 34 member 1)
- PLVAP (plasmalemma vesicle associated protein)
- KCND3 (potassium voltage-gated channel subfamily D member 3)
- EGFR (epidermal growth factor receptor)
- KCNA1 (potassium voltage-gated channel subfamily A member 1)
- ATP1A1 (ATPase Na+/K+ transporting subunit alpha 1)
- SARS2 (seryl-tRNA synthetase 2, mitochondrial)
- ATP12A (ATPase H+/K+ transporting non-gastric alpha2 subunit)
- SSTR4 (somatostatin receptor 4)
- CASR (calcium sensing receptor)
- FGF23 (fibroblast growth factor 23)
- HNF1A (HNF1 homeobox A)
- TYRP1 (tyrosinase related protein 1)
- EGF (epidermal growth factor)
